# omeprazole pharmacodynamics pathway

Organism: Rattus norvegicus
Source: Rat Genome Database Pathway Ontology annotations
Evidence codes: ISO sequence orthology

The pathway of omeprazole-target interaction and of the biochemical or physiological responses to drug. Omeprazole is a representative compound of a class of proton pump inhibitors used in the treatment of acid-related disorders. Genetic variations can cause differences in the response of the organism to the drug.

Genes annotated directly: ISO from SMPDB (11):
- Atp4a (ATPase H+/K+ transporting subunit alpha)
- Atp4b (ATPase H+/K+ transporting subunit beta)
- Ca1 (carbonic anhydrase 1)
- Cckbr (cholecystokinin B receptor)
- Chrm3 (cholinergic receptor, muscarinic 3)
- Clic2 (CLIC family member 2)
- Gast (gastrin)
- Hrh2 (histamine receptor H 2)
- Slc26a3 (solute carrier family 26 member 3)
- Sst (somatostatin)
- Sstr4 (somatostatin receptor 4)

Identifier: PW:0000769
Parent terms: is a omeprazole drug pathway
